Gene set: Metergoline
Species: Homo sapiens
Database: Enrichr library IDG Drug Targets 2022
Set type: protein targets of a drug or compound
Resource: https://drugcentral.org/

Genes (29):
- ACHE (acetylcholinesterase (Yt blood group))
- ADRA1A (adrenoceptor alpha 1A)
- ADRA1B (adrenoceptor alpha 1B)
- ADRA1D (adrenoceptor alpha 1D)
- ADRA2A (adrenoceptor alpha 2A)
- ADRA2B (adrenoceptor alpha 2B)
- ADRA2C (adrenoceptor alpha 2C)
- CYP2D6 (cytochrome P450 family 2 subfamily D member 6 (gene/pseudogene))
- DRD1 (dopamine receptor D1)
- DRD2 (dopamine receptor D2)
- DRD3 (dopamine receptor D3)
- HRH1 (histamine receptor H1)
- HRH2 (histamine receptor H2)
- HTR1A (5-hydroxytryptamine receptor 1A)
- HTR1B (5-hydroxytryptamine receptor 1B)
- HTR1D (5-hydroxytryptamine receptor 1D)
- HTR1E (5-hydroxytryptamine receptor 1E)
- HTR1F (5-hydroxytryptamine receptor 1F)
- HTR2A (5-hydroxytryptamine receptor 2A)
- HTR2B (5-hydroxytryptamine receptor 2B)
- HTR2C (5-hydroxytryptamine receptor 2C)
- HTR4 (5-hydroxytryptamine receptor 4)
- HTR5A (5-hydroxytryptamine receptor 5A)
- HTR6 (5-hydroxytryptamine receptor 6)
- HTR7 (5-hydroxytryptamine receptor 7)
- SLC6A2 (solute carrier family 6 member 2)
- SLC6A3 (solute carrier family 6 member 3)
- SLC6A4 (solute carrier family 6 member 4)
- TACR2 (tachykinin receptor 2)
